Organism: Homo sapiens
Source: miEAA, miRWalk GO mature

microRNAs (25):
- hsa-let-7a-5p
- hsa-let-7b-5p
- hsa-miR-1-3p
- hsa-miR-10a-5p
- hsa-miR-1229-3p
- hsa-miR-128-3p
- hsa-miR-132-3p
- hsa-miR-155-5p
- hsa-miR-16-5p
- hsa-miR-193b-3p
- hsa-miR-197-3p
- hsa-miR-20a-5p
- hsa-miR-26b-5p
- hsa-miR-28-3p
- hsa-miR-30a-5p
- hsa-miR-30c-5p
- hsa-miR-320a-3p
- hsa-miR-34a-5p
- hsa-miR-455-3p
- hsa-miR-484
- hsa-miR-615-3p
- hsa-miR-744-5p
- hsa-miR-769-3p
- hsa-miR-769-5p
- hsa-miR-877-5p

microRNA set: GO0032039 integrator complex
